Structure: V5R.pa
Species: Caenorhabditis elegans
Database: Alliance of Genome Resources curated wild-type expression
Description: post-embryonic cell of pedigree V5R.pa
Identifier: WBbt:0007464
Parent terms: is a post-embryonic cell

Genes expressed here (1):
- ztf-6 (Zinc finger protein ztf-6): (L2 larva Ce, in situ reporter) PMID:29301976; (L1 larva Ce, in situ reporter) PMID:29301976
